Structure: gon_herm_dish_P
Species: Caenorhabditis elegans
Database: WormBase anatomy annotations
Description: Posterior epithelial sheaths of distal arms, no muscle fibers, herm gonad
Identifier: WBbt:0004502
Parent terms: is a gon_herm_dish_P

Genes expressed here (1):
- lin-12 (lin-12/Notch intracellular domain): WBPaper00002277
